GO term: glycerophosphoinositol glycerophosphodiesterase activity
Species: Bos taurus
Database: Gene Ontology annotations
Description: Catalysis of the reaction: 1-(sn-glycero-3-phospho)-1D-myo-inositol + H2O = sn-glycerol 3-phosphate + myo-inositol + H+.
Identifier: GO:0047395
Parent terms: is a phosphoric diester hydrolase activity
Aspect: molecular function
Evidence codes: IEA electronic annotation; ISS sequence or structural similarity

Genes annotated directly (1):
- GDE1 (glycerophosphodiester phosphodiesterase 1): enables, IEA; ISS
